Regulon: HB53 binding targets
Species: Arabidopsis thaliana
Database: Plant Cistrome DAP-seq (O'Malley et al. 2016)
Family: HB
Product: homeobox 53
GEO sample: GSM1925333
Assay: DAP-seq on PCR-amplified, unmethylated leaf genomic DNA
Peaks: 6021
Target rule: peak summit from 1,000 bp upstream to 200 bp downstream of the gene start

Genes with a peak near their start (1951):
AT3G50280, SPPL4, AIR9, AT3G08030, AT1G68920, UMAMIT47, RFO1, AT3G02120, AT3G45070, ATSPS4F, ERCC1, AT4G14260, AT4G04750, ELI3-1, AT4G37100, AT3G51720, AT4G27450, AT1G63640, NEK2, AT1G37000, AT1G11560, AT4G05632, DRM2, AT1G02810, AT4G00955,
ADH1, SFR2, AT1G78250, STP9, AT5G02230, AT2G39300, CYP705A4, TIM10, AT5G04386, CuAO1, AGL65, AT3G56600, FOLK, RPT2a, AT3G21950, AT4G35270, AT4G26288, NLP1, TTG1, AT4G25610, AT3G13740, AT4G17505, AT5G67610, MSI3, FAS2,
AT4G18970, AT1G80200, AT1G75420, ZIP12, VAMP725, AT4G37820, AT1G24650, NAC023, AT1G76720, AT5G58784, AT5G25470, AT3G56270, AT2G45990, AT3G55540, AT1G16020, AT4G39675, DPA4, AT2G42885, AT1G47970, HB28, HXK1, AT5G27945, PLS, STY17, AT2G35290,
TRB1, AT2G16405, CRCK1, AT5G49990, LEA18, PUP19, LAX3, AT4G00810, AT4G33730, AT5G57785, AT1G53640, AT2G32970, AT4G16930, ATGRIP, HAC5, AT1G41875, GEA6, UGT89B1, XTH7, AT5G57400, Hop2, MNP, AT5G10990, AT5G11000, AT1G29620,
SWN, AT5G58787, Tic22-IV, BCA4, AT4G17900, AT5G65910, CLE7, ABCA5, WES1, AT2G42700, LUP1, AT4G25845, AT4G23740, PGIP1, AT4G38690, AT3G17261, CYCA3;4, AT3G22968, AT3G51290, AT4G28080, FAF1, CIPK5, emb2410, AT1G15002, AT1G04790,
XTH15, AGP40, SUT4, AT1G15120, PIN8, AT3G51400, WRKY14, AT4G35080, MBR1, AT4G35837, ORP4B, AT3G12710, AT1G23000, AT1G19230, AT4G23515, AT2G41890, AT2G38544, AT1G23052, AT4G16470, AGP13, AT2G47550, NHX3, AT5G37474, AT4G05497, AT1G52750,
AT3G49610, PIP2B, AT5G66050, arpc2b, AREB3, A/N-InvC, MPK18, AT1G08580, COBL6, AT2G43470, AT3G61300, AT3G57890, AT2G38480, PIF4, AT1G69900, AT4G23390, AT3G44190, PMT1, AGL49, OTP81, AT4G14270, EMB1006, AT5G58375, AT4G35410, AT4G38060,
AT2G17845, AT4G34380, AT1G53400, AT3G27210, AT1G27350, PAP3, AT1G13340, HYR1, ATG12A, AT5G59662, AT3G55573, AT2G16450, AT1G15870, SULTR1;3, BBX27, AT3G45840, AT5G54010, HCC2, AT5G39480, AT1G63105, AT4G19460, AT2G37190, AT5G59760, AT1G23050, KCS11,
AT5G20700, AT4G30770, AT1G63960, ARASP, AT5G21070, IRE1-1, PTF1, LON4, GLTP3, AT3G24830, XCT, ROPGAP3, THIC, SPS2, AT3G23171, APS4, AT1G05950, AT5G41780, AT3G10200, AT5G07152, AT5G14450, AT1G17744, AT4G15520, XTH8, AT5G23510,
AT3G59850, AT1G18900, AT1G75295, AT4G23895, UMAMIT46, SEN1, AT3G07000, AT4G11393, AT1G59865, ATSK12, AT1G04625, AT2G22060, VSP2, AT1G08590, AT2G27830, PIRL5, AT1G04360, SCL5, AT3G54800, AT1G76510, AT5G59660, AT1G32520, AT1G64370, AT3G46340, AT2G36792,
AT1G79420, RSL4, AT1G53541, AT5G59530, DML1, BLH11, CNGC17, NPC1, AT2G27460, AT5G66960, AT5G41390, ARL, AT1G10900, AT1G76820, BZIP9, AT3G45690, MIR2111a, AT3G05905, AT1G04171, CER9, AT5G37478, EXO70D2, MYBC1, GLIP2, AT1G55590,
AT5G02180, AT1G04540, AT4G26810, AT1G52820, AT2G25964, WRKY23, LSH7, SLK2, AT4G23620, AT5G57060, GLR2.4, AT3G51057, AT1G01830, AT1G49032, DREB2B, ARF8, AT3G50290, AT3G53400, PP2-A4, AT1G08270, AT4G25770, HAT3, AT4G02420, CNBT1, MAPKKK14,
AT2G37195, GSTU3, GulLO3, AT5G16640, AT2G41670, KCS21, SAUR24, AT1G65481, AT5G39630, AT3G13227, AT2G22530, AT5G41380, AT3G01410, CAM2, AT1G60760, AT1G19190, AT2G42060, LBD19, AT3G54000, ADT5, AT1G61080, AT3G03550, BRU6, OTP43, AT4G34690,
AT3G23550, emb1441, SBTI1.1, AT1G63540, AT3G46990, AT5G54400, MSR1, AT3G29635, AT2G45920, AT5G63250, PRORP1, THO1, AT4G19860, AT3G06760, ATCAD4, UTr7, AT1G53930, RD2, AT5G27238, AT4G29250, AT2G25520, AT1G52490, AT4G24050, AT3G18930, AT2G22890,
AT4G20460, ICK5, AT3G13686, AT2G32580, AT3G56390, LAF1, AT1G71866, AT4G31030, CcdA, AT3G10040, AT3G03230, FLS3, AT1G51805, CAX5, TGA7, AIG2L, AT4G32030, BAG5, AT2G47790, NiaP, ACT3, AT4G03290, SKS2, AT1G23120, AT1G03140,
AT2G40390, AT4G12580, AT3G51500, PGR7, AT5G09620, AT1G11550, AT5G48700, AT3G17070, UMAMIT30, AT2G02640, AT4G01335, AT2G36730, ANNAT4, PEN2, MHX, AT4G29700, AT1G23390, AT4G28085, AT5G14440, AT3G12650, AT2G27060, AT3G05155, PHT4;1, GRL, AT1G63740,
AT1G02210, CEP1, emb2184, AT1G67875, AT2G36930, Y14, AGP24, PIL6, AT5G42370, AT4G01703, AT2G11851, AT5G01365, AT1G60200, MEF7, AOP1, PSRP3/1, LCR81, AT1G48540, NOL, AT1G65070, AT2G28725, AT2G31560, EMB2758, SQE6, AT5G67460,
AT3G12440, LBD37, AT3G57220, QSOX2, LTP2, AT1G68160, TCX2, RTFL6, AT2G22760, AT3G59330, AT3G23633, AT4G28330, AT5G59360, IRX14-L, AT2G01330, AT1G06330, AT5G64320, SK20, AT3G58090, ASN2, AT2G28410, GT2, TPS03, AT5G54215, AT1G48280,
AT5G48220, RGP1, AT5G65900, CYP710A1, AATP1, AT1G51830, BBX12, CINV2, AT5G56850, AT1G73860, MAPR3, PIRL7, ETT, BHLH92, AT5G04480, NGA2, PTL, AT1G02890, AT3G27520, PSK1, AT1G05870, AT1G12320, AT3G09960, ATL15, AT1G16858,
AT4G39270, SOL1, RBP-DR1, BNS, AT1G09160, AT5G61300, AT1G27050, AT1G71710, AT1G64590, AT1G66480, CAX3, AT3G61550, CPUORF47, AtS40-3, AT5G16870, AP19, AT3G55420, ATH1, GSTF11, PEPR1, PUP6, AT1G49840, AT3G28440, AT1G19110, ICR1,
AT5G05230, AT3G49230, AT1G80180, IAMT1, AT1G63010, AT2G10602, MIR391, AT2G46535, AT3G60910, FHA2, TI2, AT1G32583, PLE, AT5G65650, AT1G30350, F2KP, NAS3, AT4G31480, AT4G05490, BGLU18, AT4G32760, AT1G36622, RIP5, AT2G38550, EXP3,
GulLO5, AT5G65925, AT3G02160, PDLP8, NCED3, AT5G09780, AT1G24030, AT2G05642, BLH1, AT2G36632, AGL99, AT1G69526, CYP705A33, TOM22-V, AT1G24485, AT3G17340, AT2G39000, AT5G62420, P5CS1, PCME, AT1G78840, AT3G21340, AT3G14840, AT2G36940, AT4G35785,
AT3G22600, GLR2.2, AT3G45955, AT1G77855, DGD2, AT2G21860, DPE1, PSB28, AT3G13650, AT2G31710, AT1G60730, AT2G16380, CSLB02, HSL1, AT2G38800, PSK4, AT3G10470, AT2G23148, AT2G30350, TPX2, AT5G35375, AT2G42990, AT2G29250, AT3G51330, AT3G01730,
AT1G75730, AT3G17060, AT4G22760, LTO1, AT4G00390, AT2G28370, AT4G31740, AT5G06370, AT5G48385, GIS, AT5G53780, TRM18, CKX7, AT5G40900, CYP86A7, SNRK2.5, NFU1, AT1G60690, AT5G40720, AT5G28262, AT1G72880, AT3G12390, UGT84B2, sks8, AT2G31432,
AT3G59765, AT1G75360, AT1G27670, AT1G52000, AT1G73530, AT4G23760, SEP3, BMY3, HAT1, AT3G60200, VCS, CYP79C2, AT4G16835, EMB2247, AT2G25625, RTFL7, AT4G09120, AT1G13448, AT1G22230, ENP, AT5G50760, CT-BMY, AT1G49960, AT5G04760, AT5G39450,
AT1G78560, AT1G19200, PAT1, AT3G23690, AT1G26620, AT3G01560, AT3G26550, FBA5, AT2G25990, GID1A, NAGS1, SUVR2, GRP23, AT5G22460, CRA1, AT4G28300, AT5G59470, AT4G37225, AT5G44375, AT5G66650, MYB37, AT3G29190, AT1G24577, AT4G01455, GUN1,
MES17, AT1G76810, SPO11-2, XIC, AT4G35710, AT2G02840, AT5G15260, AT1G52140, ATBET12, AT1G14550, AT1G76640, AT5G37530, NAC6, AT5G20740, EGL3, AT1G70340, CYP90D1, AT2G23060, AT4G25780, AT5G03995, TBL28, AT2G46630, NAC014, CYN, AT5G45275,
AT3G24216, AT5G23490, AT4G20390, WNK1, bZIP4, PMEI1, AT2G20470, AT5G64550, AT2G29340, AT5G46900, LDL2, CW14, AT5G59140, RPT6A, GL22, CRK14, AT1G77640, AT1G67790, AT4G26660, AT1G77600, AT5G15240, AT3G17800, AT4G26990, AT3G26860, AT5G41774,
AT1G45243, AT5G50335, AT4G25690, GALS3, AT3G03000, APX5, AT1G27020, AT2G14520, MGT2, CXE17, PKL, MEE59, AT5G02330, AT3G28790, AT5G17570, AT5G61240, PMT5, AT2G26695, AT5G26730, AT4G11211, AT2G39855, AT3G24535, AT3G21620, AT4G39810, BG5,
AT2G20463, AT5G67220, PI, RTFL5, AT3G59730, AT4G08910, AT5G11910, RSZ22a, AT3G54790, PDIL1-6, AT5G14460, AT3G11590, AHG11, CIPK12, AT5G58340, AT3G01202, FTSZ2-1, AT5G61170, AT2G31271, AT1G77500, TBL25, AT5G18130, BCA5, AT1G06990, VHA-A3,
ARIA, AT3G22620, NS1, AT5G38060, AT1G15010, AT5G54020, AT2G46915, YLS9, MLP34, AT4G30760, AT3G16180, AT5G10560, AT3G53402, AT5G67550, TMT2, AT5G44660, AT3G28590, AT1G73400, AT3G52480, MLP423, THY-1, HB2, BSK2, AT2G01610, EIF4G,
AtSPO22, PRE1, PTR2, AT2G44370, PFN2, LTPG1, ICL, AT5G07030, ASHR2, AT5G24880, AT1G54790, CRU2, GSL1, NIA1, AT1G56700, NSI, IDH-VI, LBD29, AT4G30250, AT5G05710, BSM, AT4G03285, AT1G72210, AT5G05890, AT5G01720,
AT1G75060, AGP41, GLR2.1, AT5G42150, GONST4, DEX1, CALS1, AT4G14650, AT1G50603, AT5G08520, WRKY46, AT4G11745, AT5G09975, AT1G47680, AT4G31650, AT2G34585, CSLA03, ABCC5, AT2G17680, AT2G35765, AT5G58720, CIP111, RABA5d, AT3G14540, AT3G56370,
AT5G59100, AT3G61545, NADK1, AT1G51540, BGLU22, AT1G02080, SBT3.12, AT4G39404, AT4G16155, TUB6, RHM1, MUB1, CSY1, DEG2, CEP2, AT1G63600, AT1G70200, DAG1, CLE21, AT4G27480, AT5G59130, TIM44-2, AT5G42170, CYP71B26, HAP13,
AT2G05812, AT1G28710, AT4G25692, AT2G26780, AT4G21260, AT4G34695, AT4G36105, CIP7, AFH1, AT2G21830, PLIM2b, BI1, MGT1, AT5G48560, AT4G14819, AT2G42690, AT5G53486, AT5G60630, AT5G06380, AT5G45480, AT4G17280, PPa4, CID6, AT3G04732, AFP2,
AT1G48800, AT1G11710, KOM, AT4G08039, AT1G68907, KAI2, MLP28, PDF2.5, AT3G22970, AT5G41980, EXO70D1, AT5G03090, NAC019, RXF26, AT3G51150, AT2G28580, AT2G40050, AT5G23460, AT1G61050, AT4G21630, UMAMIT26, AT4G24790, RBE, AT5G15820, STS,
AT4G35850, PGAZAT, AT3G43400, ASP5, AT3G03730, ELO1, CWINV5, PEN3, MT2A, CYP82F1, SCPL12, AT2G05330, PBP1, AT5G51610, AT5G50361, NUDT11, PHT4;3, REM1, AT5G15500, AT5G10770, AT2G32760, AT3G15760, AT1G21000, AT5G22960, SGR5,
AT5G37980, QS, XSP1, AT5G62710, AT1G75870, AT1G03010, MEE49, AT2G39170, AT1G28750, CENP-C, AT1G80580, AT2G22160, AT4G15056, AT1G70250, AT2G24530, UBP16, CBF1, AT5G53380, AT2G23834, AT3G05280, AT3G45950, AT5G55670, AT2G31610, AT5G09976, AT1G50750,
AT3G21960, AT4G37510, AT4G32970, AT3G01810, AT3G50300, GBF2, AT1G78040, AT3G51710, COR47, NAXT1, RH39, ARF11, PKS4, AT3G60320, HO2, AT2G35208, AT1G11440, AT4G04090, AT1G31050, AT2G34820, AT3G62960, AGL66, AT4G34480, PUX2, AT2G29310,
MDP40, AT5G16890, NF-YA1, AT1G49500, MUB5, AT1G47765, CES101, AT5G63220, RBL4, AT5G18260, AT5G42210, AT1G05150, AT3G11560, AT5G46530, AT3G16840, STOP1, AT5G45020, AT5G24010, GLYI4, SLY2, SVP, AT4G39745, AT2G27660, AT4G22485, AT4G01130,
AT1G49460, OSB3, CAD5, AT1G01240, AT4G14380, AT4G16180, AT1G67310, MIR393a, AT1G12310, AT1G59950, FAAH, CIPK26, TADA, AT2G30362, AT1G31163, AT3G02220, AT5G23520, AT2G39400, CLE12, AT3G17998, SPY, AT1G78810, AIM1, FRO5, AT3G25120,
AT5G59960, ARPC1A, CPR1, AT2G27420, ACA7, MSRB3, AT5G47540, MYB14, AT5G67170, PDIL1-2, AT3G09320, AT4G29890, AT2G47440, AT5G07940, AT4G09530, PEX11D, AT4G18180, AT2G43480, CYP76C7, AT1G05575, AT2G28990, AT5G65305, AT1G44010, ACT2, BBD1,
STP1, AT5G10960, AT1G02630, TPR4, ANT, HB17, AT1G75960, AT2G21640, UGT76E12, NUDT20, JAL23, KAPP, AT5G28740, AT3G23270, FUT4, IAA16, AT3G19895, AT3G55580, AT2G33970, AT4G17000, AT4G32370, AT1G57790, AT5G15120, AT3G51700, INT4,
AT3G01720, YUC7, AT2G30930, AT4G14920, AT1G19010, TPS10, DUR3, NdhS, AT3G45080, AT5G64710, AT2G21465, AT4G00160, PRS, EP1, WDL1, AT2G36815, PYD1, AT4G32750, KASI, AT3G21600, TSF, PRP4, EMB1030, BGAL12, AT5G65320,
XPL1, AT2G44230, AT3G59320, AT1G08592, AT1G73066, AT1G78230, PLP4, GSTU23, HIPP22, AT5G63370, GA2OX6, AT1G31750, AT4G21640, CRY2, POK2, AT3G13672, AT4G16190, AT5G25930, NAC052, AT1G11370, GSTF4, AT2G21340, AT1G12500, AT5G20860, AT1G15350,
AGO9, AT1G75740, LEW3, AT2G40250, AT1G14480, AT3G20820, CYP71B11, AT2G34185, AT3G06590, SERAT2;1, AT2G25980, SIP4, AT3G58000, LBD14, AT1G78070, AGP2, p24delta5, AAO2, AT2G43740, AT1G78480, AT5G64670, WLIM1, cwINV6, AT2G27900, SUC5,
AT4G16220, AT3G57800, AT3G23750, ELF4-L2, MIR400, AT5G48020, AT4G20470, AT1G27030, AT5G38500, AT5G44580, AT1G21680, AT1G27540, AT4G05160, AT5G37990, PDLP1, AT5G43930, UMAMIT22, RAP2.2, AT1G77700, AT1G07840, CYP705A9, AT3G22730, AT4G12670, AT5G38040, AT5G08220,
EPS1, AT1G51850, FUT12, AT1G10740, AT1G26797, ADC2, PP2-A13, AT3G07195, TRM82, SHV2, AT3G51010, AT2G15610, GSTF14, TET4, GRX480, LPR1, PLAT1, REF6, AT3G21990, RLK1, AT5G64980, AT4G35840, MYB82, AT5G01250, CPK26,
LINC2, AT2G11778, AT4G20362, RLP20, PYD4, UGT71C5, AT2G03240, AT1G14960, AT1G07330, AT4G25160, AT3G42160, AT5G11475, AT5G01090, AT5G53790, CLE2, NRPE7, PYL12, AT3G63233, AT4G29930, AT5G38980, FLA1, ENODL8, SLD5, AT5G64430, APG2,
PIP1;5, AT2G46640, AT1G15410, AT2G31740, AT1G69800, AT1G12490, AT3G59210, AT4G31875, PSF1, AT1G62290, AT2G33793, AT4G08670, AT5G58410, AT2G43261, AT5G45973, AT5G47180, AT2G36885, GASA4, MLP43, AT5G65340, ARP5, CAT2, AT1G11990, AT3G52680, AT4G20930,
AT1G05170, EIF3C, FKBP13, AT5G17820, CYP714A1, AT5G66568, AT5G55410, AT5G43960, LIL3:2, AT3G62040, AT4G14450, DL1E, AT1G03890, AT5G41450, AT3G52905, AT4G09810, AT5G59732, AT1G49850, AT1G20135, RHL1, AT2G32170, AT4G21213, AT1G12015, AT5G51780, AT3G23910,
AT4G13400, SPL1, AT3G01513, AT1G35400, AGP4, AT3G53870, NAMT1, GLTP1, AT1G75070, SNRK2.2, AT2G21820, AT5G01760, AT3G61160, AT5G64820, AT3G15690, CRK22, AT1G19340, AT2G23120, AT1G07650, AT2G17880, EXT3, ACT12, MIR170, AT3G29195, ACA3,
AT3G57540, AT4G14930, AT2G39640, AT1G75530, AT5G18362, AT5G52495, AT1G66220, CYP96A13, BRS1, AT1G68600, AT1G65180, AT5G44910, AT1G48530, LEP, GSTU19, BEE2, RABA2c, AT2G29620, AT5G09850, FLA10, AT3G56930, RBL1, ZIP1, PEX6, MPK15,
AT4G26670, AT1G70990, TPS8, NTL, AT2G01260, AT5G53100, SNF7.1, AT3G56740, AT4G30750, CNGC4, AT5G65250, DIC2, AT1G23720, ICE1, AT1G51440, AT3G58720, NF-YC10, UVR8, ATI1, AT5G58370, CER4, AT3G15650, AT5G60090, AT5G51250, DPMS1,
ERL1, HB33, GIK, OFP12, AT1G21320, AT1G25230, AT4G27100, MKS1, LOX5, AT3G25130, ARR15, AT2G18540, HIPP25, AT5G12323, AT1G75300, AT1G80910, AT5G60400, TOC64-III, AT4G37480, RHD1, GIF3, AT4G35670, RMA1, AT5G43680, VSP1,
AT5G45730, AT4G24565, AT1G03520, XDH2, mtACP3, MIR163, VEP1, GLYR1, AT2G44120, AT1G29090, NIP6;1, AT1G04040, AT5G27850, AT4G29960, LYK5, AT1G17030, CIPK9, MEF8, Cand1, AT3G10195, RRP41L, AT5G38050, CYS2, AT1G61667, ESE2,
RFL1, JAL22, AT5G18085, AT3G16120, AT4G21930, SIP2;1, BAP1, AT2G33850, NDB3, PRA1.B2, AT5G07590, CER3, AT3G07600, AT2G47360, MFDX1, AT5G58200, AT1G01880, AT5G20447, AT3G57420, AT1G15650, AT5G47940, AT3G43291, UVR3, ABP1, AIR3,
AT1G76210, BPM4, AT4G39170, UGT73B3, GLU2, AT5G13400, TBL3, AT3G50120, HTA2, AT3G07730, AT1G04985, ECT8, AT3G43520, AT3G50810, AT3G62310, HOL1, EDA12, AT5G61610, PAS1, NHL2, RCAR3, AT1G61750, ADF5, MYB83, HFR1,
OFP15, PERK10, PUB38, AT1G24405, AT4G30410, AT1G78800, APK2A, AT2G28540, AT5G66560, RABA6b, AT2G38380, AT3G27180, AT3G10880, AT4G35905, AT1G18735, AT1G11340, RD21A, ALDH3I1, RAC3, AT4G23432, SNRK2.3, CYCA2;1, LCR23, TGA4, ORTHL,
SBP3, CYSD2, AT3G52565, DIN4, UGD3, MYB40, AT4G02715, TAF12, AT5G55520, AT3G26480, LpxK, SEC61 BETA, NSH3, SVB, AT1G64530, ZIP11, IBM1, AT5G08510, AT2G46150, AT5G61370, AT1G12030, AT2G22520, AT1G26710, SRF3, AT5G20660,
AT3G43490, ASE1, AT1G14185, AT4G35690, RABA2D, AT1G65483, AT1G51090, AT2G47640, AT1G77910, AT1G75590, AT5G26100, AT1G07795, AT4G04360, AT5G52500, AT4G10910, CIB22, AT3G44980, AT4G08267, AT2G33780, AT3G52570, SULTR2;1, AT5G20885, AT5G05910, AT1G29025, AT5G02350,
RLP30, AT2G10921, AT3G16117, CYP711A1, AT2G46375, PDE338, MOS14, AT5G22530, AT4G08960, PP2-A3, AT3G53830, AT5G15570, AT1G07985, AT1G57590, AT4G23000, AT2G44380, AT5G15510, AT2G34000, AT1G01890, AT5G46100, AT1G70000, AT1G68810, AT3G14280, BGAL11, AT5G05250,
CYP96A9, AT1G05650, MLO12, AT1G72510, AT2G32795, MSL5, AT1G27850, RAB7A, AT4G08876, AT4G16070, AT5G61560, AT4G32020, AT4G34600, AT3G56260, TUA5, AT5G09960, CNX5, HCF153, UGT88A1, AT5G45910, AT2G25482, eIF6A, AT2G03570, AT1G62250, AT5G64552,
AT5G07970, AT1G01260, AT3G27910, AT3G26235, AT3G51280, AT2G12290, AT3G50123, AT2G03470, PSBO1, AT4G34910, AT5G58830, AT1G16860, AT3G23175, AT2G07240, ALD1, AT2G19893, AT5G47620, AT1G68570, DHDPS2, FRS1, AT1G71865, AT5G16220, GLR2.6, ACHT2, NF-YB5,
AT5G55530, AT4G24015, NET1B, WRKY49, AT3G04140, APR1, AT2G35310, AT3G50560, AT3G13040, AT2G34580, AT5G07420, AT4G15750, ERD7, MAC5C, AT1G06580, AT1G69170, AT1G03030, SRF6, AT2G20613, AT5G60460, CCL, AT4G36268, AGL78, AT3G62570, AT1G30710,
AT1G10490, CLC2, AT5G49170, AT1G62820, CYP77B1, AT3G45680, AT1G60900, AT1G20580, SDG40, PEP7, AT1G68862, AT1G80220, AT1G10820, CCR1, AT1G11210, AT3G18060, SRF7, GSTF10, AT1G49580, P1R1, AT5G66740, AT5G61605, AT4G13170, AT1G08280, AT1G04445,
RPA, AT3G45660, AT2G26160, AT1G53040, AT4G26255, AT1G69790, AT3G46270, HP6, AT1G54680, AT5G64380, CYP705A22, ATERDJ3B, PPT2, IMD1, OBP1, AT4G15953, AT1G05310, AT5G06270, ABCB4, RRA3, CAM8, PM-ANT, AT1G18871, GSTU6, AT2G40820,
AT4G04990, RGF9, RD28, AT5G03435, AT4G09760, AT2G01870, AT2G25220, AT5G15815, AT3G51940, MSS1, CAM6, AT1G54420, AT1G63535, AT5G22315, AT3G14560, AT1G49800, LHT2, GDU4, AT4G23090, AT2G28360, SWEET2, UMAMIT17, AT5G16040, AT1G63720, AT5G04120,
AT2G08986, MLP329, PXN, AT5G03660, COR314-TM2, AT4G20820, TCH3, RLP14, AT4G10530, NOGC1, DRT100, AT4G01330, AT5G07230, AT1G52855, AT2G14870, AT3G05936, AT5G54148, AT1G56020, AT4G18440, BGLU9, GLIP5, AGP7, AT4G32378, AT1G28740, G6PD5,
AT3G44783, CLC-A, EMB1687, AT1G10090, UGT85A5, AT5G13140, AT2G13150, AT4G17453, CYP96A2, SUMM2, LAG1, AT1G09500, AT5G56040, TMT3, XTH32, AT5G19590, AT3G50800, AT3G32150, AT1G60740, emb1138, AT2G17300, ENODL14, PDE327, ACX4, AT5G65620,
AT3G21351, PTR3, AT3G58020, bHLH071, EMB1895, AT1G51402, AT5G46680, AT1G53200, OMTF3, AT1G51970, AT2G02835, AT4G22290, AT2G02720, AT1G80120, AT3G50665, AT3G11530, AT3G21540, IGMT1, AT5G22810, AT2G03330, NST1, AT4G32380, AT2G39390, AT4G37235, AGP16,
AT2G36630, PGPS2, ABCG35, AT2G36810, GCR1, AT4G24974, SDIR1, AT3G54240, AT1G30760, AT1G76190, AT1G62950, AT5G64910, SDR4, AT3G15111, GAUT11, SK13, AT3G56480, CIPK25, RLP34, AT1G17400, NFU3, AT5G03550, AT5G03010, TBL2, AT5G50360,
LCR26, AT5G55180, TUB2, AT5G66567, ALG10, AT1G03982, PFD5, AT3G23180, CYCB1;3, MIR158b, GEM, SC3, AT3G23090, LBD39, WOX5, AT5G62780, AT4G10520, AT3G27870, FBH4, SVL1, RBL13, AT2G42150, CIP4.1, LSU3, AT5G57670,
MEE9, AT1G70160, AT3G47210, AT2G03550, AT3G46666, AT1G60913, AT4G35070, UGT71C4, DXR, AT3G26460, AT5G04960, AT3G09020, AT1G30974, AT4G18260, AT4G31810, TRM11, AT3G59923, HAT2, AT1G07485, ARLA1D, AT2G36030, AT5G45920, AT1G20940, AT5G35945, AT1G01840,
AT3G58196, AT3G03456, AT5G62800, AT5G16200, CCD7, AT4G26650, AT4G32375, TFL1, SIP1, AT5G17740, JAZ4, AT5G56980, PAE2, MYB96, AT5G25530, CRF2, CHX16, P5CS2, AT3G60560, SPS1F, AT4G01650, SAH7, AT3G59570, TOC75-IV, AT5G21950,
PMSR2, AT5G46930, AT3G27360, APE2, AT4G31470, SCAMP3, AT3G14880, AT5G07225, AT2G31990, BAT1, AT2G36370, AT5G38920, AT1G15620, RGTA2, MYB109, AT4G13840, AT3G19850, AT1G62420, HMGB1, AT3G17080, SNOR111, AT4G35660, AT5G13500, AT5G35732, ACS11,
AT3G09950, BIR1, APC7, AT5G54300, AT4G15140, RSH2, AT3G14395, OPT6, GID1B, ATML1, NAP5, SCPL11, AT5G35370, NAS2, AT5G08505, AT1G58602, BGAL8, AT5G28642, RUXF, BAG2, DBP1, AT5G28910, U3B, AT1G14300, AT3G01190,
RUP1, AT1G61420, CDPK19, AT5G25757, AT1G69485, AT3G14067, AT1G48670, BIL4, AT1G23030, AT1G15400, AT2G01023, SKP2B, AT5G63410, AT1G09794, AT5G21100, AT2G45730, AT1G19330, AT1G35780, AT5G24000, DGK3, PTI1-4, ACD11, AT3G07310, AT2G35220, AT1G53935,
AT5G07770
